Organism: Homo sapiens
Source: GenCC gene-disease validity submissions

Genes (1):
- NYNRIN (NYN domain and retroviral integrase containing): moderate (autosomal recessive, PanelApp Australia) PMID:30885698

Disease: hereditary Wilms tumor
Identifier: MONDO:0003321
